Organism: Homo sapiens
Source: Rat Genome Database Pathway Ontology annotations
Evidence codes: IMP mutant phenotype; ISO sequence orthology; TAS traceable author statement

Genes annotated directly (3):
- LEPR (leptin receptor): IMP PMID:17229951; TAS PMID:15703762
- LEP (leptin): TAS PMID:15703762
- INSR (insulin receptor): ISO PMID:17585961

Pathway: altered leptin system pathway
Identifier: PW:0000364
Parent terms: is a altered energy homeostasis pathway; is a leptin system pathway; is a altered peptide and protein hormone signaling pathway
